Organism: Homo sapiens
Source: miEAA, GO Annotations indirect mature

microRNAs (1):
- hsa-miR-335-5p

microRNA set: benzoate metabolic process (GO:0018874)
